Organism: Homo sapiens
Source: Enrichr library HMDB Metabolites
Set type: enzymes and proteins linked to a metabolite
Resource: http://www.hmdb.ca/downloads

Genes (13):
- MAN2A1 (mannosidase alpha class 2A member 1)
- GYPB (glycophorin B (MNS blood group))
- GCK (glucokinase)
- ALG3 (ALG3 alpha-1,3- mannosyltransferase)
- HK3 (hexokinase 3)
- HK1 (hexokinase 1)
- MAN1A2 (mannosidase alpha class 1A member 2)
- HK2 (hexokinase 2)
- MAN1B1 (mannosidase alpha class 1B member 1)
- GLA (galactosidase alpha)
- MAN1C1 (mannosidase alpha class 1C member 1)
- MAN1A1 (mannosidase alpha class 1A member 1)
- GNPTAB (N-acetylglucosamine-1-phosphate transferase subunits alpha and beta)

Set: D-Mannose (HMDB00169)
